# TE125T SOFT TISSUE

Organism: Homo sapiens
Source: Enrichr library Cancer Cell Line Encyclopedia
Set type: genes highly expressed in a cancer cell line relative to other lines
Resource: https://portals.broadinstitute.org/ccle/home

Genes (188):
ABCA8, ABCA9, ABI3BP, ACAN, ACVRL1, ADAM12, ADAM33, ADAMTS2, ADAMTS6, ADCY4, ADGRD1, ADGRL4, ADH1B, ADRA2C, ANGPTL1, APCDD1L, ASPN, BGN, BST1, C11orf87, CACNB4, CALHM5, CARMN, CBLN3, CCDC110,
CCIN, CD248, CLEC3B, CMKLR2, CNN1, COL15A1, COMP, COX7A1, COXFA4L2, CRLF1, CTIF, CXCL12, CYGB, DCN, DGKI, DOK5, EBF2, ECM2, EGFLAM, ELN, EMX2, EMX2OS, EN1, EPHA5, ERCC6,
ESM1, FANK1, FAP, FBLN2, FBLN5, FGF1, FGF7, FGL2, FIBIN, FMN2, FOXS1, FXYD1, FZD4, GDF10, GREM1, GREM2, GZMK, HECW2, HSPB2, HSPB6, IL26, INKA2, IRAG1, ISLR, ITGA11,
ITGA8, ITGBL1, KCNK2, KCNS2, KCTD16, KRT14, KRT34, KRTAP1-5, LACC1, LDB2, LIMS2, LINC00312, LMOD1, LOC100132987, LOC100134259, LOC100505633, LOC100505718, LOC100506431, LOC100506725, LOC100506929, LOC100506941, LOC100507165, LOC100507193, LOC100507254, LOC100507632,
LOC152742, LOC255167, LOC387647, LOC729420, LRP1, LRRC2, LRRC32, LRRC71, LRRN4CL, LTBP2, MAB21L1, MAMDC2, MEDAG, MEOX2, MFAP4, MFAP5, MN1, MRGPRF, MYCT1, MYOCD, MYOZ2, NAALADL1, NEK7, NFATC4, NGF,
NLRP10, NPAS1, OLFM2, OLFML1, OPCML, OSR1, PALM, PAPPA2, PDCD1LG2, PDE1C, PDGFRB, PEAR1, PENK, PGBD3, PI16, PLAC9, PLCL1, PLPP7, POSTN, PRKG1, PRPH2, PRRX1, PRRX2, PTGIS, PTGS1,
RGS7, RGS7BP, RHOJ, RNF41, SAMD3, SBSPON, SCN3A, SCN9A, SCRG1, SCUBE3, SFRP2, SFRP4, SGCG, SH3BGR, SH3PXD2A, SLIT3, SOCS5, STGC3, STX12, SULF1, SVEP1, SYNE1, SYNPO2, TEX36, THBS2,
TK2, TMEM119, TMEM132D, TMEM204, TNS1, TRPC4, UACA, VEPH1, WNT2, XG, XK, ZBTB47, ZCWPW2
